Organism: Mus musculus
Source: DoRothEA, low-confidence levels D and E
Confidence scale: A (highest, curated) to E (lowest, predicted from motifs or co-expression)

Confidence E, positive mode of regulation (217):
Aasdh, Acin1, Arid2, Atf7, Atrx, B4galt4, Bbs1, Bbs9, BC055324, Birc2, Bptf, Brd10, Brd8, Brd8dc, Bub3, Cand1, Carnmt1, Ccar1, Ccdc93, Cdk13, Cdk5rap2, Celf1, Cep128, Cep152, Cep78,
Cept1, Cmtr2, Cnot2, Cnot6, Cog5, Cog6, Cog7, Cplane1, Cpsf6, Crlf3, Csnk1g3, Ctcf, Dcaf12, Ddx39b, Dennd1b, Dip2a, Dnajc16, Dnajc9, Dnmt1, Dtwd2, Eif4g3, Elk4, Emsy, Entpd4, Entpd4b,
Erap1, Ercc6, Ermp1, Exoc6b, Fam151b, Far1, Fkbp3, Fnbp4, Foxj3, Fubp1, Gdap2, Ggcx, Gstcd, H1f10, Hdac1, Hmbox1, Hmgxb4, Hp1bp3, Hsd17b7, Hus1, Incenp, Ints13, Ints2, Ints7, Ints8,
Ist1, Itsn2, Kdm2a, Kdm4c, Klf8, Lcorl, Lyst, Malt1, Mapk8, Marchf5, Marchf7, Mcm8, Mcm9, Mcu, Med12, Memo1, Metap1, Mms22l, Morc3, Mrpl10, Mrps5, Msl3, Msrb1, Mtg1, Mtmr4,
Naa16, Naa35, Ncor1, Nfya, Ngly1, Nin, Nipbl, Npepps, Nr2c2, Nsd2, Nsd3, Nufip2, Numb, Nup58, Orc2, Osbpl2, Pag1, Pank3, Pank4, Papola, Paxbp1, Paxip1, Pbrm1, Pcnt, Pds5a,
Pdxdc1, Phf3, Phf6, Pi4k2b, Pibf1, Plekha8, Pnisr, Polr3e, Ppp2r2a, Ppp4r3a, Ppp6r3, Prdm15, Prr14l, Prrc1, Pum1, Pus7l, Qser1, Rabif, Rad18, Raf1, Ralgapa1, Ralgps1, Rasa2, Rbl1, Rbm41,
Rnf111, Rnf213, Rsrc2, Sass6, Setd5, Sfxn1, Skic3, Slc10a7, Slc22a15, Slc25a40, Slc35e2, Slc60a2a, Slc60a2b, Slc60a2c, Sltm, Smarcad1, Smchd1, Smg1, Sp1, Spice1, Spopl, Stam2, Strip1, Strn, Stx17,
Suds3, Sugp2, Taf4, Tardbp, Tbc1d10b, Tbc1d32, Tent4a, Thada, Thoc1, Thoc2, Tial1, Timeless, Tmem131, Tmem19, Topbp1, Trp53bp1, Trrap, Ttc13, Ttll4, Tubgcp4, Tut4, Tut7, Uba6, Usp24, Usp28,
Usp33, Usp48, Vps53, Vps8, Wac, Wrnip1, Xpo7, Xylb, Zbtb40, Zc3h11a, Zc3h14, Zcchc14, Zfp207, Zfp236, Zfp318, Zfp445, Zng1

Transcription factor: Prdm10 (PR domain containing 10)
